congenital nonspherocytic hemolytic anemia 1
Drosophila melanogaster, Alliance of Genome Resources disease annotations

A congenital nonspherocytic hemolytic anemia that has material basis in mutation in the G6PD gene on chromosome Xq28, and is the most common genetic form of chronic and drug-, food-, or infection-induced hemolytic anemia.

Identifier: DOID:0051003
Synonyms: CNSHA1; congenital nonspherocytic hemolytic anemia-1
Parent terms: is a X-linked monogenic disease; is a congenital nonspherocytic hemolytic anemia
Evidence codes: IEA electronic annotation

Associated genes (2):
- CG7140 (uncharacterized protein): implicated via orthology, IEA based on G6PD (Hsa)
- Zw (Zwischenferment): implicated via orthology, IEA based on G6PD (Hsa)
